glyoxylate reductase (NADPH) activity
Macaca mulatta, Gene Ontology annotations

Catalysis of the reaction: glycolate + NADP+ = glyoxylate + NADPH + H+.

Identifier: GO:0030267
Parent terms: is a glyoxylate reductase activity
Aspect: molecular function
Evidence codes: IBA biological aspect of ancestor; IEA electronic annotation

Genes annotated directly (1):
- GRHPR (glyoxylate and hydroxypyruvate reductase): enables, IBA; IEA
